Organism: Homo sapiens
Source: Harmonizome dataset CCLE Cell Line Gene Expression Profiles
Set type: cell line
Association: gene-cell line associations by differential expression of gene across cell lines
Measurement: gene expression by microarray

High expression (475):
RNASE2, RNASE2CP, RETN, APAF1, ZEB2, C3orf62, CYBB, NAV3, N4BP2L2-IT2, TMEM167A, LKAAEAR1, MEF2D, PPP1R27, BRCA2, TMPO, MS4A4A, MNDA, MIR646HG, TMEM121B, MCEMP1, TLR8, SERPINB8, MBNL1, IRAK3, SIMC1,
USP4, LBR, KLRA1P, NLRP3, NFAM1, SLCO4C1, IGSF6, ZNF169, FCGR3B, GPR84, OR7A10, TAF1, TRPM2, TPM3, CLEC5A, ITGB2, PPARGC1B, GRK2, LOC646214, NCOA4, CEBPE, MAPK14, EVI2B, PAK2, TASL,
SPI1, LPAR4, MS4A7, RNASE3, NRROS, LYZ, LRP3, ASXL2, ACTR2, RBM38, CDC42EP3, EDA2R, LYST, PLPPR3, RLIM, FCAR, KCNE5, ARG1, PRAM1, PDE6H, TNFAIP8, USP19, P2RY13, IL17RA, HK2,
ZNF516, SLC22A4, RGS19, CANX, THBS4, SYK, CACNA2D4, SNX20, MPO, TRIM13, PRRC2C, GPR82, GNLY, RSKR, S1PR3, CORO1A, BAZ1A, DMXL2, ANKRD13D, CD101, DCAF1, RPA4, HNRNPH1, LRRK2, TOP1MT,
C1QC, MIS18BP1, RASSF2, SIRPB2, FRY-AS1, BMP8B, P2RY2, FCER2, RILPL2, NXF3, IRF2BP2, AKAP10, ATG3, TSNAX, PNP, TAF1L, IBA57, LONRF3, CXCR2, LPL, MSN, CTDSP1, SPART, HOXD13, GPR34,
MCM6, HIPK3, ITGB1BP2, ATG7, PTK2B, PROK2, TPP2, SLC26A8, TRAPPC10, NLRC4, DCANP1, LST1, DCP2, NAA80, PRPF40A, MS4A6A, DDX55, EMILIN2, MTM1, TRIM66, ADPGK, IL6R, CEP350, SERPINB10, S100A12,
TIFAB, DEFA4, CLEC4D, HELB, TRIM35, CD93, TYMP, ABCB10, TBC1D5, LMNB1, KCNA3, TVP23C, EEF1AKMT1, LGALS9, DCAF4L1, PLAGL2, PRTN3, BCLAF1, SLAMF8, TSNARE1, IL31RA, UTP6, MTMR14, ARL8B, KIAA0930,
FDPS, PNPLA1, MTMR11, KCNRG, WDR36, INTS6L, CFD, CD300A, MRPS27, LAMP5, LILRA5, RHOA, TEP1, UCHL5, CDC25A, GFI1, ZNF26, UBE2G2, CCDC174, RASGRP2, ARHGAP4, HLX, LCP1, DENND1A, SON,
KIF14, LOC729296, CCR2, ARID3A, MS4A14, TPR, OR7A17, EIF5B, MRPL44, ARHGEF2, RREB1, CLSPN, ALOX5AP, TIPE2, IPCEF1, LOC100507642, ZFP36L2, CNTRL, ELANE, SHISAL2A, LOC283856, AGO4, SLC22A15, C11orf16, GNL3L,
XPO1, KCNN2, KLHDC7B, HNRNPU, PRKDC, CBL, ST8SIA4, STK10, GABRA4, RNASE6, CWC22, OPRL1, KHSRP, FUT4, MAK16, SLA, FBXO4, ARL6IP6, REG3G, MAFG, LOC100130872, PTPN7, HAL, DOCK10, ANP32A-IT1,
AZU1, FAM78A, ARSG, PHACTR3, DAZAP2, CLEC12A, MMP9, PPHLN1, PIKFYVE, TREM1, AK2, TNFRSF1B, GRB2, LGALS12, MAPKAPK2, TFDP1, SPNS3, PXK, TLR4, IL22RA2, PUS1, ASB2, PARVG, SERPINI2, PIGB,
CD300LF, IRS2, LOC729164, RPS6KA1, LOC100129620, ATP23, RAPGEF6, PLD6, LILRB2, ZNF438, RAB3GAP2, FOXP1-IT1, EBLN2, AHRR, TUBGCP3, MT1G, PIGN, PTCD3, ASAP1-IT1, PLEKHB2, FARSA, ALAS1, C1orf162, SRGAP2, PIK3CB,
GIGYF2, SPTLC2, MS4A3, DUSP7, ARRB2, CCL5, DOCK2, AIF1, GRIPAP1, PGK1, MCM2, PSD4, COPS7B, RUNX1, ITGAL, CR1, CCDC169, MAPKAPK3, RASSF1, LOC100506882, TFCP2, STAT6, RP2, PRPF3, MED13L,
TMEM207, VIT, COQ8A, FCER1G, STK26, TCERG1, RC3H1, ARHGAP30, BPI, ARPC2, SUZ12, SIRPD, PARP8, TNF, IMMT, ADISSP, HYAL3, SFPQ, MPEG1, ACTR3, KIF21B, RARA, ITIH4, AARSD1, ANKRD55,
CNOT8, MEGF9, KLHL8, GLA, NUCLEOLIN, BDP1, LRRC25, CACNA2D3, VAMP8, PIK3CG, CUL4A, ANP32E, ACRBP, TFB2M, MICAL1, DOT1L, IRAK4, CXorf65, LILRB4, LOC100128751, OR51I2, VMA21, SMCHD1, DOCK8, SNRK,
RBM14, SF1, VSIG4, CD14, TSN, PPIP5K2, CYSLTR1, ST7L, NCOA5, KCNAB2, IL10RB, CSF3R, DISC1, RBBP5, LRRC37A5P, S100A8, HNRNPM, HHLA2, AFMID, RNF44, EP400, TNFSF13B, LOC401320, AOAH, AKAP8,
LOC100507384, CCNT1, CIMAP1B, TLR2, ATAD5, RFT1, LNPK, LILRA2, RBFA, DDX51, CD244, POLR2D, ABCC12, PYGL, LAMTOR2, EDEM3, CLEC4A, SRSF9, MYO1F, SLC25A19, MARCHF7, GK, PLAC8, SATB2, CCSAP,
QARS, ZNF124, RAD9B, DENND3, ORM1, MTF1, CLTCL1, PCF11, BRAP, FOXN3, MAT2A, C3AR1, ARFGAP2, CLASP2, EIF2S3, SREK1IP1, RIF1, CDK9, TMOD4, CYRIB, IFNA10, PTPN6, MOB3A, MLC1, ARPC4,
ATP5MC2, RTL3, PCNX1, ACLY, TOMM40L, RNASEL, LRTM3, THADA, SEC63, KBTBD11, GAPT, SBNO1, WDR49, PTDSS1, GRK6, TCF15, KNTC1, HCLS1, IRF8, CCNA1, IGSF10, CTDP1, DENND2D, RUVBL1, TADA2A

Low expression (150):
AKAP14, ARL3, KLHL25, KLC2, CHRDL2, RAB18, NGRN, IRF2BPL, SNTB2, BAD, DNAH17, DENND4C, ZNF30, ZNF599, KERA, MPZL1, PROX1-AS1, NAGS, BCL2L10, CREM, FGF10, DNAJC1, SEMA4B, LOC100130548, MARK4,
SORBS3, PCDHB7, FGF8, SUN1, LINC00102, TTC23, BTBD10, ADCY6, WHR1, DOCK3, STAM, TM2D3, PITRM1, B3GAT1, PAK6-AS1, TPT1-AS1, CCDC148, ATP6V1B1, SLC37A3, WASL, CSTPP1, YAE1, APOLD1, NECTIN3-AS1, NYAP2,
PCDHGA1, NGEF, TCTN3, OTUD7B, DNASE2, CPTP, CT62, KIAA1671, PLA2G12A, TSEN34, NIBAN2, PRXL2B, TIAM2, LOC100507353, KANK2, FAM177A1, PAWR, RNF121, MSANTD3, AIFM2, SWI5, ITIH3, PCSK9, ARL2BP, TBC1D10A,
ANKIB1, CD59, CLNK, DMRTA1, ZNF14, CREB3, SAMD8, MAST2, NOL3, TMEM263, DNAJB13, LOC646762, RAB23, PLD3, MARCHF5, CPLX1, KLHL27, PPP1R36, GRIK3, LAPTM4A, EXT2, ZXDA, SYNE2, WFDC6, MBOAT2,
TP53I3, SH3BP4, MRAP2, PDZD11, GFOD2, AKNAD1, ZNF239, AK1, RBM12B-AS1, TOR1B, SH3GL1, PTS, TIRAP, PGM3, SCYL1, ACVR2A, DYNC1LI2, MGAT4B, GPM6A, LCA5, SNX24, CISD1, LTBP3, DMWD, PALS1,
TPRXL, CCDC24, KRT84, GINM1, IFIT5, CLIP2, KIFBP, IFT22, PTPRZ1, NKX2-8, CTTN, TNFRSF12A, CEP89, MRTFB, MRPL43, NGB, ACE, PIMREG, SH3GLB1, LURAP1L, SLC5A12, SVIP, SLC41A2, ESRRB, NELFE

Gene list: SIGM5
disease: leukemia, acute monocytic (Cell Line Ontology, CLO_0009016)
